Organism: Caenorhabditis elegans
Source: Gene Ontology annotations
Aspect: biological process
Evidence codes: IBA biological aspect of ancestor

Genes annotated directly (1):
- C09E9.1 (30S ribosomal protein S15;DNA_pol_B_exo1 domain-containing protein;Transposase;uncharacterized protein): involved in, IBA

Further genes annotated to more specific terms (1):
tmem-135

GO term: regulation of mitochondrial membrane potential
Any process that modulates the establishment or extent of the mitochondrial membrane potential, the electric potential existing across the mitochondrial membrane arising from charges in the membrane itself and from the charges present in the media on either side of the membrane.
Identifier: GO:0051881
Parent terms: is a regulation of membrane potential
Child terms with annotated genes: positive regulation of mitochondrial membrane potential (1)
